Gene list: Mouse Motor Cortex-cross-species cluster-Lamp5+ GABAergic Neuron 3
Species: Mus musculus
Database: Enrichr library Azimuth 2023
Set type: marker genes of a cell type
Resource: https://azimuth.hubmapconsortium.org/

Genes (9):
Ackr3, B020031H02Rik, Cntnap3, Cntnap4, Gm45680, Lamp5, Lhx6, Nos1, Tacr1
